PTPRB
Homo sapiens, Harmonizome dataset DEPOD Substrates of Phosphatases

protein tyrosine phosphatase, receptor type, B. The protein encoded by this gene is a member of the protein tyrosine phosphatase (PTP) family. PTPs are known to be signaling molecules that regulate a variety of cellular processes including cell growth, differentiation, mitotic cycle, and oncogenic transformation. This PTP contains an extracellular domain, a single transmembrane segment and one intracytoplasmic catalytic domain, thus belongs to receptor type PTP. The extracellular region of this PTP is composed of multiple fibronectin type_III repeats, which was shown to interact with neuronal receptor and cell adhesion molecules, such as contactin and tenascin C. This protein was also found to interact with sodium channels, and thus may regulate sodium channels by altering tyrosine phosphorylation status. The functions of the interaction partners of this protein implicate the roles of this PTP in cell adhesion, neurite growth, and neuronal differentiation. Alternate transcript variants encoding different isoforms have been found for this gene. [provided by RefSeq, May 2011] (NCBI Entrez Gene Database, 5787)

Link: http://www.koehn.embl.de/depod/showp.php?gene=PTPRB
Set type: phosphatase
Association: substrate-phosphatase associations from curation of literature and protein informatics databases
Measurement: association by data aggregation

Genes (3):
KDR, MET, TEK
